# FLUFENAMIC ACID

Organism: Homo sapiens
Source: DGIdb

Targets (38):
- GJA10 (gap junction protein alpha 10): inhibitor; GuideToPharmacology
- AR (androgen receptor): DTC, TTD
- CYP1A2 (cytochrome P450 family 1 subfamily A member 2): DTC
- GJD3 (gap junction protein delta 3): inhibitor; GuideToPharmacology
- GJC3 (gap junction protein gamma 3): inhibitor; GuideToPharmacology
- GJB2 (gap junction protein beta 2): inhibitor; GuideToPharmacology
- HIF1A (hypoxia inducible factor 1 subunit alpha): DTC
- PTGS2 (prostaglandin-endoperoxide synthase 2): TTD
- GJB3 (gap junction protein beta 3): inhibitor; GuideToPharmacology
- GJA1 (gap junction protein alpha 1): inhibitor; GuideToPharmacology
- GJA8 (gap junction protein alpha 8): inhibitor; GuideToPharmacology
- GJB7 (gap junction protein beta 7): inhibitor; GuideToPharmacology
- HPGD (15-hydroxyprostaglandin dehydrogenase): DTC
- GJC2 (gap junction protein gamma 2): inhibitor; GuideToPharmacology
- GJA5 (gap junction protein alpha 5): inhibitor; GuideToPharmacology
- GJA3 (gap junction protein alpha 3): inhibitor; GuideToPharmacology
- TRPM5 (transient receptor potential cation channel subfamily M member 5): blocker; GuideToPharmacology
- GJE1 (gap junction protein epsilon 1): inhibitor; GuideToPharmacology
- GJB6 (gap junction protein beta 6): inhibitor; GuideToPharmacology
- GJB5 (gap junction protein beta 5): inhibitor; GuideToPharmacology
- GJA9 (gap junction protein alpha 9): inhibitor; GuideToPharmacology
- KCNT2 (potassium sodium-activated channel subfamily T member 2): activator; GuideToPharmacology
- PKD2L1 (polycystin 2 like 1, transient receptor potential cation channel): blocker; GuideToPharmacology
- TRPC5 (transient receptor potential cation channel subfamily C member 5): blocker; GuideToPharmacology
- GJC1 (gap junction protein gamma 1): inhibitor; GuideToPharmacology
- PANX1 (pannexin 1): inhibitor; GuideToPharmacology
- ANO1 (anoctamin 1): blocker; GuideToPharmacology
- TAS2R14 (taste 2 receptor member 14): agonist; GuideToPharmacology
- TRPM2 (transient receptor potential cation channel subfamily M member 2): blocker; GuideToPharmacology
- AKR1C3 (aldo-keto reductase family 1 member C3): TTD
- GJB1 (gap junction protein beta 1): inhibitor; GuideToPharmacology
- GJD2 (gap junction protein delta 2): inhibitor; GuideToPharmacology
- GJB4 (gap junction protein beta 4): inhibitor; GuideToPharmacology
- GJA4 (gap junction protein alpha 4): inhibitor; GuideToPharmacology
- GJD4 (gap junction protein delta 4): inhibitor; GuideToPharmacology
- PANX2 (pannexin 2): inhibitor; GuideToPharmacology
- PANX3 (pannexin 3): inhibitor; GuideToPharmacology
- NFE2L2 (NFE2 like bZIP transcription factor 2): DTC
